MicroRNA MIR26 family (MIR26)
Homo sapiens, HGNC gene groups

The miR-26 microRNA is a small non-coding RNA that is involved in regulating gene expression. The miR-26 family is composed of miR-26a-1, miR-26a-2 and miR-26b located in chromosomes 3, 12 and 2, respectively. Pre-miR-26 with stem-loop structure is processed into mature miR-26 by a series of enzymes of intranuclear and intracytoplasm. The mature miRNA of miR-26a-1 and miR-26a-2 possesses the same sequence, with the exception of 2 different nucleotides in mature miR-26b. miR-26 appears to be a vertebrate specific microRNA and has now been predicted or experimentally validated in many vertebrate species (MIPF0000043). References: PMID:24375761, PMID:25066487.

Identifier: HGNC group 1739
Parent terms: subgroup of MicroRNAs (MIR)

Members (3):
- MIR26B (microRNA 26b)
- MIR26A2 (microRNA 26a-2)
- MIR26A1 (microRNA 26a-1)
